Organism: Homo sapiens
Source: miEAA, NPInter mature

microRNAs (36):
- hsa-miR-496
- hsa-miR-203a-3p
- hsa-miR-1305
- hsa-miR-4326
- hsa-miR-3121-3p
- hsa-miR-548l
- hsa-miR-1297
- hsa-miR-320c
- hsa-miR-320a-3p
- hsa-miR-1202
- hsa-miR-485-3p
- hsa-miR-498-5p
- hsa-miR-382-3p
- hsa-miR-124-3p
- hsa-miR-3148
- hsa-miR-629-3p
- hsa-miR-375-3p
- hsa-miR-579-3p
- hsa-miR-3194-5p
- hsa-miR-1206
- hsa-miR-875-3p
- hsa-miR-138-2-3p
- hsa-miR-4465
- hsa-miR-26a-2-3p
- hsa-miR-219a-1-3p
- hsa-miR-7-2-3p
- hsa-miR-628-3p
- hsa-miR-548c-3p
- hsa-miR-16-1-3p
- hsa-miR-320b
- hsa-miR-320d
- hsa-miR-26b-3p
- hsa-miR-571
- hsa-miR-517-5p
- hsa-miR-320e
- hsa-miR-26a-1-3p

microRNA set: MICAL3
